Organism: Homo sapiens
Source: miEAA, Published Age gender mature

microRNAs (107):
- hsa-miR-517-5p
- hsa-miR-633
- hsa-miR-301a-3p
- hsa-let-7i-5p
- hsa-miR-24-3p
- hsa-miR-515-5p
- hsa-miR-15a-5p
- hsa-miR-33a-5p
- hsa-miR-31-3p
- hsa-miR-222-3p
- hsa-miR-1233-3p
- hsa-miR-621
- hsa-let-7i-3p
- hsa-miR-20a-3p
- hsa-miR-640
- hsa-miR-518a-5p
- hsa-miR-652-3p
- hsa-miR-126-3p
- hsa-miR-452-3p
- hsa-miR-1283
- hsa-let-7g-3p
- hsa-miR-329-3p
- hsa-miR-101-3p
- hsa-miR-17-5p
- hsa-miR-606
- hsa-let-7d-5p
- hsa-miR-143-3p
- hsa-miR-509-3-5p
- hsa-miR-518e-5p
- hsa-miR-27a-3p
- hsa-miR-16-5p
- hsa-miR-1286
- hsa-miR-106b-5p
- hsa-miR-144-3p
- hsa-miR-518b
- hsa-miR-374a-5p
- hsa-miR-148b-3p
- hsa-miR-588
- hsa-miR-144-5p
- hsa-miR-532-5p
- hsa-miR-1247-5p
- hsa-miR-545-3p
- hsa-miR-590-5p
- hsa-miR-107
- hsa-miR-1184
- hsa-miR-210-3p
- hsa-miR-17-3p
- hsa-miR-551a
- hsa-miR-1281
- hsa-miR-934
- hsa-miR-628-3p
- hsa-miR-15b-5p
- hsa-miR-26b-5p
- hsa-miR-130a-3p
- hsa-miR-202-5p
- hsa-miR-143-5p
- hsa-miR-24-2-5p
- hsa-miR-196a-3p
- hsa-miR-138-2-3p
- hsa-miR-20b-5p
- hsa-miR-603
- hsa-miR-221-3p
- hsa-miR-744-5p
- hsa-miR-377-3p
- hsa-miR-18b-5p
- hsa-miR-27b-3p
- hsa-miR-26a-5p
- hsa-miR-542-5p
- hsa-miR-216a-5p
- hsa-miR-363-3p
- hsa-miR-568
- hsa-miR-338-3p
- hsa-miR-148a-3p
- hsa-miR-24-1-5p
- hsa-miR-301b-3p
- hsa-miR-199a-3p
- hsa-miR-199b-3p
- hsa-miR-1912-3p
- hsa-miR-660-5p
- hsa-miR-32-5p
- hsa-miR-497-3p
- hsa-miR-525-5p
- hsa-miR-103b
- hsa-miR-922
- hsa-miR-380-5p
- hsa-miR-374b-5p
- hsa-miR-124-3p
- hsa-miR-489-3p
- hsa-miR-556-5p
- hsa-miR-103a-3p
- hsa-miR-218-1-3p
- hsa-miR-20a-5p
- hsa-miR-96-3p
- hsa-miR-221-5p
- hsa-miR-139-5p
- hsa-miR-1289
- hsa-miR-659-3p
- hsa-miR-21-5p
- hsa-miR-146b-5p
- hsa-miR-18a-5p
- hsa-miR-381-3p
- hsa-miR-106a-5p
- hsa-miR-523-5p
- hsa-miR-558
- hsa-miR-454-3p
- hsa-miR-93-5p
- hsa-miR-96-5p

microRNA set: negatively correlated with age
